# scolopidial ligament cell

Organism: Drosophila melanogaster
Source: Alliance of Genome Resources curated wild-type expression

Cell that is part of a scolopidium, anchoring the cell body of the scolopidial neuron, usually, but not always, directly to the integument.

Genes expressed here (7):
- alphaTub85E (alpha-Tubulin at 85E): (first instar larval stage, immunohistochemistry) PMID:15296720
- betaTub56D (beta-Tubulin at 56D): (embryonic stage 16, RNA in situ) PMID:15296720
- Ilk (Integrin linked kinase): (third instar larval stage, in situ reporter) PMID:26794680
- Ir94b (Ionotropic receptor 94b): (adult stage, in situ reporter) PMID:22939627
- ninaG (ninaG): (third instar larval stage, in situ reporter) PMID:31447373
- repo (reversed polarity): (embryonic stage, immunohistochemistry) PMID:7768175; (embryonic stage, immunohistochemistry) PMID:7607085; 7 more
- sr (stripe): (embryonic stage 16, immunohistochemistry) PMID:15296720; (embryonic stage 16, in situ reporter) PMID:15296720

Identifier: FBbt:00005221
Synonyms: scolopidial accessory cell
Parent terms: is a sensory organ cell; part of scolopidium
Child terms with annotated genes: lch5 scolopidial ligament cell (1)
